# wing margin bristle

Organism: Drosophila melanogaster
Source: Alliance of Genome Resources curated wild-type expression

Sensory bristle of the wing. These are all found on the anterior wing margin, including the tegula and costal region (Hartenstein and Posakony, 1989).

Genes expressed here (10):
- E(spl)mgamma-HLH (Enhancer of split mgamma, helix-loop-helix): (prepupal stage P4, RNA in situ) PMID:10452845; (prepupal stage P4, in situ reporter) PMID:10452845
- Gr22e (Gustatory receptor 22e): (adult stage, in situ reporter) PMID:11516643
- Gr28b (Gustatory receptor 28b): (adult stage, in situ reporter) PMID:11516643
- js (jiangshi): (adult stage, in situ reporter) PMID:35595239
- Poxn (Pox neuro): (third instar larval stage, immunohistochemistry) PMID:1348214
- ppk23 (pickpocket 23): (adult stage, in situ reporter) PMID:22915128; (adult stage, in situ reporter) PMID:22438833
- ppk25 (pickpocket 25): (adult stage, in situ reporter) PMID:22915128
- ppk29 (pickpocket 29): (adult stage, in situ reporter) PMID:22915128
- sens (senseless): (larval stage, immunohistochemistry) PMID:18166084
- Tmc (Transmembrane channel-like): (adult stage, in situ reporter) PMID:27298354

Further genes annotated to more specific terms (1):
- dpr1 (defective proboscis extension response 1)

Identifier: FBbt:00004326
Synonyms: marginal bristle of the wing
Parent terms: is a mesothoracic bristle; is a wing sensillum; part of anterior wing margin
Child terms with annotated genes: wing margin taste bristle (1); ventral triple row bristle (1); ventral double row bristle (1); dorsal double row bristle (1)
